Organism: Homo sapiens
Source: miEAA, miRTarBase mature

microRNAs (63):
hsa-miR-1260b hsa-miR-3156-3p hsa-miR-4723-3p hsa-miR-3689d hsa-miR-6788-5p hsa-miR-149-3p hsa-miR-136-3p hsa-let-7a-5p hsa-let-7i-5p hsa-miR-149-5p hsa-miR-3183 hsa-miR-24-3p hsa-miR-4446-5p hsa-miR-4500 hsa-miR-6785-5p hsa-miR-188-3p hsa-miR-6732-3p hsa-miR-30c-1-3p hsa-miR-4254 hsa-let-7d-5p hsa-miR-3689c hsa-miR-1260a hsa-miR-383-3p hsa-miR-6779-5p hsa-miR-30c-2-3p
hsa-miR-3689a-3p hsa-miR-98-5p hsa-miR-887-5p hsa-miR-130b-5p hsa-miR-7977 hsa-miR-8071 hsa-let-7e-5p hsa-miR-30b-3p hsa-miR-320a-3p hsa-let-7b-5p hsa-miR-4728-5p hsa-miR-6729-3p hsa-miR-6780a-5p hsa-miR-6799-5p hsa-miR-6883-5p hsa-let-7g-5p hsa-let-7f-5p hsa-miR-5693 hsa-miR-6769b-3p hsa-miR-4458 hsa-miR-4678 hsa-miR-3614-5p hsa-miR-627-3p hsa-miR-504-5p hsa-miR-4284
hsa-miR-4753-3p hsa-let-7c-5p hsa-miR-6851-5p hsa-miR-7106-5p hsa-miR-3651 hsa-miR-5189-3p hsa-miR-7111-3p hsa-miR-1273h-5p hsa-miR-665 hsa-miR-3689b-3p hsa-miR-4641 hsa-miR-4308 hsa-miR-4279

microRNA set: POLR3D
